Disease: Gastroparesis with diabetes mellitus
Species: Homo sapiens
Database: DisGeNET, all sources
UMLS: C0267176
Class: Disease or Syndrome

Score 0.1 to 0.3 (1):
NOS3

Score below 0.1, mostly text-mined (20):
AKT1 IGF1 NPPC PRKAA1 PRKAA2 PRKAB1 APRT FOS MTOR MFAP1 PIK3CA PIK3CB PIK3CD PIK3CG PRKCA PRKCB SYMPK ANO1 PRRT2 MALAT1
